# amelogenesis imperfecta type 1K

Organism: Danio rerio
Source: Alliance of Genome Resources disease annotations
Evidence codes: IEA electronic annotation

An amelogenesis imperfecta characterized by hypoplastic enamel of all teeth that has material basis in heterozygous mutation in the SP6 gene on chromosome 17q21.

Associated genes (1):
- sp6 (Sp6 transcription factor): implicated via orthology, IEA based on SP6 (Hsa)

Identifier: DOID:0060945
Synonyms: AI1K; amelogenesis imperfecta, hypoplastic type IK; amelogenesis imperfecta, type IK
Parent terms: is a autosomal dominant disease; is a amelogenesis imperfecta
